Organism: Homo sapiens
Source: Enrichr library Rummagene signatures
Set type: gene sets mined from supplementary tables of open-access papers
Resource: https://rummagene.com/

Labelled down (1776):
AADAT, ABAT, ABCB8, ABCC4, ABCC9, ABCD2, ABCG1, ABHD1, ABHD14A, ABL2, ABLIM1, ACBD5, ACE, ACER2, ACOT1, ACOT11, ACOT2, ACSF2, ACSL4, ACVRL1, ACY1, ADA, ADAM12, ADAMTS1, ADAMTS2,
ADAMTS8, ADAMTSL2, ADAMTSL5, ADAP1, ADCY7, ADCY9, ADGRA2, ADGRB1, ADGRB2, ADGRB3, ADGRG1, ADGRG6, ADGRG7, ADGRL1, ADM2, ADORA1, ADORA2A, ADORA2B, AEBP1, AEN, AFAP1L1, AFMID, AGPAT2, AGTRAP, AIF1,
AIF1L, AJAP1, AJUBA, AK1, AK2, AK5, AKAP1, AKNA, AKNAD1, AKR1C1, AKR1C2, AKR1C3, AKR1C4, ALDH1A3, ALDH1L2, ALDOC, ALG14, ALG2, ALG3, ALG8, ALKBH3, ALKBH4, ALKBH8, ALOX15B, ALPL,
ALX1, ALYREF, AMER1, AMPD3, AMY1A, AMY1B, AMY1C, AMY2A, AMY2B, ANAPC2, ANGPT1, ANGPTL1, ANGPTL2, ANK1, ANK2, ANK3, ANKEF1, ANKLE1, ANKRD1, ANKRD22, ANKRD29, ANKRD33, ANKRD34A, ANKRD35, ANKS1B,
ANO7, ANO9, ANXA11, APBA2, APLNR, APOC2, ARAP1, ARAP3, ARFGEF1, ARHGAP17, ARHGAP22, ARHGAP25, ARHGAP31, ARHGDIB, ARHGDIG, ARHGEF17, ARHGEF4, ARHGEF6, ARHGEF7, ARID4A, ARL4A, ARMCX5-GPRASP2, ARPP21, ARRB1, ARRB2,
ARRDC2, ARSB, ARSJ, ARVCF, AS3MT, ASB9, ASCL1, ASH1L, ASIC1, ASIC4, ASPH, ASZ1, ATE1, ATL1, ATP2B3, ATP5ME, ATP8B2, ATXN1, ATXN2L, AVPR2, AXDND1, AXL, B3GALNT1, B3GAT1, B9D1,
BAIAP2L1, BCAT1, BCKDHB, BCL9L, BDH1, BDKRB2, BDNF, BEGAIN, BEND4, BHLHE40, BID, BLOC1S2, BMP4, BNC1, BOK, BOLA2, BOLA2B, BORCS8-MEF2B, BPNT1, BRINP2, BRSK2, C1QL4, C1QTNF1, C1QTNF3, C1QTNF6,
C1RL, C1S, C5AR1, C6, C7, CA11, CA12, CABLES1, CABP1, CABP7, CACNA1C, CACNA1G, CACNA1I, CACNA1S, CACNA2D2, CACNB4, CACNG2, CACNG6, CACYBP, CALHM4, CALHM6, CAMK1D, CAMK2B, CAMKV, CAND2,
CAP2, CAPN1, CAPN2, CARD10, CARD9, CARMIL1, CARMIL2, CASP4, CASP5, CASP6, CASP7, CAV1, CAV2, CBFB, CBLN2, CBLN4, CBR3, CC2D2A, CCAR2, CCDC102A, CCDC106, CCDC184, CCDC191, CCDC22, CCDC24,
CCDC3, CCDC33, CCDC34, CCDC68, CCDC74A, CCDC74B, CCDC86, CCDC87, CCDC9B, CCL2, CCM2L, CCND2, CCR6, CD209, CD248, CD276, CD34, CD86, CD9, CDAN1, CDC14B, CDC14C, CDC42BPA, CDC42EP1, CDH11,
CDH17, CDH9, CDKAL1, CDKN1C, CDKN2C, CEACAM3, CEACAM4, CENPH, CENPO, CENPP, CEP41, CEP76, CETN3, CFAP36, CFAP77, CFLAR, CHAF1A, CHCHD4, CHD5, CHIA, CHRDL2, CHRFAM7A, CHRM3, CHRNA7, CHRNB1,
CHST1, CHST13, CHST3, CIBAR2, CIDEC, CIITA, CILP, CLEC10A, CLEC6A, CLEC9A, CLMP, CLN3, CLPP, CLSTN1, CMPK2, CMTM7, CNN2, CNNM1, CNOT12, CNOT6L, CNRIP1, CNTFR, CNTLN, CNTN2, CNTN4,
CNTN6, CNTNAP1, CNTNAP4, COA6, COA7, COBLL1, COL11A1, COL11A2, COL16A1, COL17A1, COL23A1, COL6A3, COL7A1, COL8A2, COLEC11, COLEC12, COLQ, COMMD6, COMT, COMTD1, COPZ2, CPEB1, CPED1, CPLX1, CPLX2,
CPNE8, CPS1, CPT1B, CR1, CR1L, CR2, CRABP2, CRACD, CRCT1, CREB1, CREBBP, CREBL2, CSN1S1, CSNK2A1, CSNK2A3, CSRNP3, CST11, CT45A1, CT45A10, CT45A2, CT45A3, CT45A5, CT45A6, CT45A7, CT45A8,
CT45A9, CTHRC1, CTNND1, CTPS2, CTSC, CTSL, CTSO, CTSV, CUEDC1, CUL4A, CUTA, CUX1, CUX2, CX3CL1, CXCR4, CYB561, CYB5A, CYBRD1, CYGB, CYP1B1, CYP27B1, CYTL1, DAB2, DAZ1, DAZ2,
DAZ3, DAZ4, DAZAP1, DAZL, DBH, DBNDD1, DBNDD2, DCAF6, DCK, DCLRE1A, DCTN6, DDC, DDR1, DDR2, DDT, DDTL, DDX20, DDX25, DDX42, DDX54, DDX60, DENND1A, DENND1B, DENND1C, DERL3,
DGKA, DGKB, DHDH, DIAPH2, DICER1, DIO3, DIPK1B, DIXDC1, DKK1, DKK2, DLG1, DLG3, DLG4, DMC1, DMXL1, DNAAF11, DNAAF4, DNAAF5, DNAJC17, DNAJC2, DNALI1, DND1, DNMT3A, DNPH1, DOCK10,
DOCK2, DPH2, DPP6, DPP7, DRAM1, DRD2, DSCAM, DST, DTX1, DUSP11, DUSP2, DUSP22, DUSP26, DUSP4, DUSP7, DYDC2, DYNC1I1, DYNC2LI1, DYNLRB1, DYRK1B, E2F2, ECE2, ECPAS, EDA2R, EDN2,
EEF1AKMT3, EFCC1, EFEMP2, EFNA1, EFS, EGFLAM, EGLN3, EHD2, EHMT1, EIF1AD, EIF4E, ELAPOR1, ELF2, ELF4, ELMO1, ELOVL2, EMILIN1, EML5, EMP1, EMSY, ENG, ENHO, ENO3, ENTPD7, EOGT,
EPB41L1, EPB41L4B, EPHA3, EPHX4, EPOR, EPS8, EPS8L1, ERBIN, ERCC1, ERF, ERI3, ESM1, ESR1, ESRRG, ETV4, EVA1A, F10, F12, F8A1, F8A2, F8A3, FABP5, FABP5P3, FAH, FAHD2A,
FAHD2B, FAIM, FAIM2, FAM110D, FAM156A, FAM156B, FAM162A, FAM162B, FAM163A, FAM167A, FAM171A1, FAM181B, FAM43B, FAM47E, FAM47E-STBD1, FAM53A, FANCD2, FAR2, FBLIM1, FBLN1, FBLN2, FBP1, FBXL13, FBXL17, FBXO32,
FBXO4, FBXO42, FBXO8, FBXW7, FCGR2A, FCGR2B, FCGR2C, FCHSD1, FDX1, FEV, FEZ1, FGF11, FGF2, FGF23, FGFR1, FGFRL1, FGGY, FGL1, FJX1, FKTN, FLRT1, FLRT2, FLYWCH1, FMNL3, FMOD,
FNDC5, FOXD4, FOXD4L1, FOXD4L3, FOXD4L4, FOXD4L5, FOXD4L6, FOXN4, FOXP4, FRAS1, FREM1, FRMD3, FRMD4A, FRRS1L, FRZB, FSD1, FSTL4, FUNDC1, FXN, FZD10, FZD7, GADD45B, GADD45GIP1, GAL, GAL3ST3,
GALC, GALK2, GALM, GALNT14, GALNT6, GCNT2, GDF10, GDF15, GFI1B, GFRA2, GFRA3, GGT7, GIMAP4, GJA5, GLS2, GLT8D2, GMEB1, GNAL, GNAT1, GNG11, GNG8, GNGT1, GNL3, GOLGA7B, GOSR1,
GP5, GPA33, GPANK1, GPATCH1, GPATCH4, GPD2, GPER1, GPIHBP1, GPM6B, GPR143, GPR162, GPR176, GPR179, GPR19, GPR27, GPR68, GPRASP2, GPRC5C, GPS1, GPX5, GPX7, GREM1, GREM2, GRIK5, GRIN1,
GRIN3A, GRM3, GSAP, GSDMA, GSE1, GSR, GSTM1, GSTM5, GTF3C6, GUCA1A, GUCA1ANB-GUCA1A, GUCY1A1, H1-1, HAPLN4, HAUS1, HAUS5, HAUS6, HAX1, HBS1L, HCAR2, HCAR3, HCCS, HDAC5, HDAC7, HDAC8,
HDAC9, HDGF, HDLBP, HECW2, HERPUD1, HES5, HEXIM2, HEY1, HEYL, HGH1, HIF3A, HIPK1, HIVEP1, HIVEP3, HK2, HLA-DRB1, HLA-DRB3, HLA-DRB4, HLA-DRB5, HMGA2, HOGA1, HOOK1, HOXA6, HOXC6, HOXC8,
HOXC9, HOXD1, HOXD10, HOXD3, HOXD4, HOXD9, HPCAL1, HPGDS, HS3ST3A1, HS6ST2, HSD17B13, HSD17B14, HSD3B1, HSD3B2, HSPA1L, HSPA5, HSPB1, HUNK, HYDIN, ICA1L, ICAM2, ICAM4, ICOSLG, ID1, ID3,
IDH3B, IFIT1, IFIT1B, IFIT3, IFRD2, IGFBP3, IGFBP4, IGFBP5, IGFBP6, IGSF1, IKBIP, IKZF1, IKZF2, IKZF4, IL17D, IL20RA, IL24, IL27RA, IL7, IL7R, ILDR2, ILKAP, IMMP1L, IMPDH1, INF2,
ING4, INHBE, INKA1, INO80D, INPP5A, INPP5J, INSC, INSRR, INTS6L, IPCEF1, IPO8, IRAK1, IRF6, IRX3, IRX6, ISG20, ISLR2, ISOC2, ITGA4, ITGA7, ITGAM, ITGB2, ITGB5, ITPK1, ITPR3,
ITPRIP, IZUMO1R, JADE2, JAG2, JAKMIP1, JAKMIP3, JMJD6, JPH4, JSRP1, KANK4, KAT7, KCMF1, KCNA5, KCNAB1, KCND3, KCNG1, KCNH2, KCNH4, KCNIP4, KCNJ8, KCNK1, KCNK4, KCNMA1, KCNT1, KCTD1,
KCTD15, KCTD8, KDM4A, KDM5A, KIF26B, KIF27, KIR2DL1, KIR2DL2, KIR2DL3, KIR2DL4, KIR2DL5A, KIR2DL5B, KIR2DP1, KIR2DS1, KIR2DS2, KIR2DS3, KIR2DS4, KIR2DS5, KIR3DL1, KIR3DL2, KIR3DL3, KIR3DP1, KIR3DS1, KITLG, KLF11,
KLHL25, KLHL29, KLHL35, KMT2E, KREMEN2, KRIT1, KRT18, KRT19, KRT8, KRT80, KRTAP19-1, KRTAP19-3, KRTAP19-5, KRTAP19-6, KSR2, L3MBTL2, L3MBTL3, LAMA4, LAMP5, LAT, LAYN, LBH, LDAF1, LDLR, LEFTY1,
LGALS3BP, LGALSL, LGR5, LHFPL6, LIMA1, LIMK2, LIN28B, LINGO1, LINGO2, LKAAEAR1, LLGL2, LMBR1L, LMCD1, LMNTD1, LMO1, LMO3, LMOD2, LNPEP, LOXL3, LPAR1, LPAR2, LPL, LPP, LRFN2, LRFN4,
LRRC17, LRRC34, LRRC37A, LRRC37A2, LRRC37A3, LRRC37B, LRRC40, LRRC41, LRRC45, LRRC4B, LRRK1, LRRK2, LRRN2, LRRN3, LRRTM4, LTBP1, LTBP2, LTBP3, LTBP4, LUM, LY6H, LY86, LYL1, LYPD5, LZTS2,
MACROH2A2, MAD1L1, MAGEA1, MAGEA10, MAGEA11, MAGEA12, MAGEA2, MAGEA2B, MAGEA3, MAGEA4, MAGEA6, MAGEA8, MAGEA9, MAGEA9B, MAGI1, MAML2, MAML3, MAN1A2, MAN2A2, MANEA, MANEAL, MANSC1, MAOA, MAOB, MAP3K5,
MAP3K7CL, MAP4, MAP7, MAPK10, MAPK3, MAPKAPK3, MAPT, MARCHF8, MASP2, MAT2B, MATR3, MAX, MBOAT1, MC4R, MCF2L, MCPH1, MDK, ME1, ME3, MED22, MED24, MED7, MEF2B, MEIOB, MEN1,
MESP1, METTL18, METTL21A, MFAP2, MFAP4, MFF, MGAM, MGAT3, MGST2, MID2, MIIP, MILR1, MLH3, MMACHC, MMP2, MMP28, MMP3, MN1, MORN4, MPPE1, MPPED1, MRAP2, MRAS, MREG, MRPL15,
MRPL23, MRPL3, MRPL47, MRRF, MS4A1, MSI2, MSL1, MSMO1, MSX1, MTBP, MTCL1, MTFP1, MTHFD1, MTHFD1L, MTMR2, MTRF1, MTUS1, MVB12B, MVK, MXI1, MYADM, MYB, MYCN, MYD88, MYH15,
MYL2, MYLK, MYO16, MYO19, MYO1C, MYO5C, MYOF, MYOZ3, MYT1L, MZT2A, MZT2B, N4BP2L2, NABP2, NAGPA, NAIF1, NANOS3, NAV1, NAV2, NCALD, NCAN, NCF2, NCOA1, NCOR2, NDRG2, NDUFAF6,
NDUFAF8, NDUFC1, NDUFS2, NEBL, NECAB1, NEDD9, NEK11, NEK6, NEK7, NELL1, NET1, NFATC2IP, NFIC, NFIX, NFKB1, NFKBIB, NGB, NGFR, NKAIN1, NLE1, NLGN4X, NLGN4Y, NME1, NME1-NME2, NME2,
NME2P1, NME4, NME8, NMRK1, NOC4L, NOD1, NOL6, NOM1, NOP14, NOTCH3, NOTCH4, NOX1, NOX4, NPPA, NPR2, NPW, NPY, NR2F2, NRAP, NRSN1, NSD1, NSD3, NSG2, NSMAF, NT5DC3,
NTRK1, NUAK1, NUDT10, NUDT11, NUDT6, NUDT9, NUFIP1, NXNL2, NXPE3, NXPH1, NYNRIN, OAF, OAS1, OAS3, OCIAD2, ODAD3, OGFOD1, OLFML2A, ONECUT2, OPALIN, OPRM1, OR2A1, OR2A42, OR2B6, OR2Z1,
OR4C15, OR4D10, OR4D2, OR4K15, OR51F2, OSBP2, OTP, OXR1, OXTR, P2RX4, P2RX6, P2RX7, P2RY6, PABIR3, PACSIN1, PACSIN3, PADI2, PAIP1, PAK1, PAK1IP1, PANK1, PANX2, PAPPA, PAQR7, PARP12,
PARP3, PARP8, PARP9, PATJ, PAX2, PAX6, PBX2, PCBP4, PCDH17, PCDH18, PCDHAC1, PCDHAC2, PCDHB10, PCDHB15, PCDHB2, PCDHB6, PCDHB9, PCDHGB4, PCGF1, PCGF3, PDC, PDE4B, PDE4D, PDE4DIP, PDE7B,
PDE8B, PDE9A, PDGFRA, PDGFRB, PDK2, PDLIM1, PDZK1, PDZK1P1, PDZRN3, PEAR1, PEMT, PEX5L, PFKFB4, PFKP, PGAM1, PGAM4, PGAP4, PGF, PHACTR3, PHF11, PHF12, PHF19, PHKG1, PHLDA3, PHLDB2,
PI15, PIGA, PIGB, PIK3AP1, PIK3CG, PIK3IP1, PIPOX, PIR, PITX2, PIWIL1, PIWIL4, PKD1L1, PKDCC, PKIB, PKMYT1, PKN1, PKN3, PLAG1, PLAU, PLAUR, PLCB1, PLCD4, PLCH1, PLCH2, PLCL1,
PLCL2, PLCXD1, PLCXD3, PLD5, PLD6, PLEC, PLEKHA2, PLEKHG1, PLEKHO2, PLIN2, PLP2, PLPP2, PLPP3, PLPP7, PLPPR5, PLXNA2, PLXNB3, PMEL, PNCK, PNMA3, POLE2, POLR1F, POLR1H, POLR3D, POLR3G,
PON2, POPDC2, POSTN, POU5F1, POU5F1B, POU6F1, PPEF1, PPFIA4, PPFIBP2, PPIL1, PPP1R12B, PPP1R14A, PPP1R16B, PPP1R3B, PPP1R3E, PPP1R8, PPP2R2C, PPP6R2, PPRC1, PRDM10, PRDM7, PRDM9, PRELID3A, PRG2, PRKACB,
PRKCD, PRKCH, PRKD3, PROCR, PROKR2, PRORP, PRPH, PRPH2, PRR16, PRR5, PRRT1, PRRT2, PRRX2, PRUNE2, PRXL2C, PSMD12, PSMD5, PTGER2, PTGFRN, PTH1R, PTPA, PTPRB, PTPRF, PTPRU, PTX4,
PUS1, PUSL1, PWWP2B, PYCR1, QKI, QPRT, QTRT1, RAB11FIP5, RAB15, RAB26, RAB33A, RAB3IL1, RAC3, RAI1, RAI14, RAI2, RALGPS2, RALYL, RAMP1, RAMP2, RAMP3, RANGRF, RAP1GAP, RAPGEF4, RARB,
RARRES1, RASA2, RASAL3, RASGRP2, RASL10B, RASSF2, RBBP4, RBM43, RBPMS2, RCAN3, RCC1L, RCN1, RELN, RERG, RFTN1, RGL2, RGS11, RGS16, RGS19, RGS3, RGS4, RGS8, RHBDD3, RHBDF2, RHOBTB1,
RIDA, RILPL2, RIMBP2, RIMS2, RIN1, RINL, RIPPLY2, RLBP1, RLN1, RLN2, RNASEH2B, RNF112, RNF135, RNF186, RNF212, RO60, ROBO3, ROCK1, ROR1, RORA, RP1, RPH3A, RPL13, RPL29, RPL36A,
RPP25, RPS26, RPS26P11, RPSA, RPSA2, RRAD, RRAGB, RRH, RRM2B, RRS1, RSF1, RSPO2, RTEL1, RTL1, RTL8A, RTL8B, RTL8C, S100A11, S100A14, S100A16, S100A4, S100A6, SALL4, SAMD11, SAMD13,
SAMD14, SAXO6, SBK1, SCARB1, SCFD2, SCMH1, SCN2A, SCRN2, SCUBE1, SDC1, SDF2L1, SEBOX, SEMA3A, SEMA3F, SEMA5B, SEMA6D, SENP7, SEPTIN5, SERPINA3, SERPINA5, SERPINB13, SERPINB7, SERPINH1, SERTAD4, SETBP1,
SETD5, SEZ6, SFTPD, SGIP1, SGK1, SGPP2, SH3BP1, SH3BP2, SH3BP5, SH3YL1, SHANK2, SHB, SHC1, SHFL, SHISA4, SHISA5, SHLD1, SHOX2, SHROOM3, SI, SIAH1, SIGIRR, SIPA1L1, SIRPA, SIRT6,
SIX5, SIX6, SKAP2, SLC12A8, SLC13A4, SLC16A14, SLC16A3, SLC18A1, SLC18A3, SLC19A1, SLC1A4, SLC22A1, SLC22A10, SLC22A15, SLC22A25, SLC22A5, SLC22A7, SLC22A9, SLC25A12, SLC25A25, SLC25A26, SLC25A3, SLC27A2, SLC27A5, SLC29A1,
SLC29A2, SLC2A1, SLC2A10, SLC2A14, SLC2A3, SLC30A2, SLC35D3, SLC35F3, SLC35G3, SLC35G4, SLC35G5, SLC35G6, SLC38A1, SLC39A8, SLC3A2, SLC44A3, SLC44A5, SLC46A1, SLC4A3, SLC6A15, SLC7A6, SLC8A2, SLC8A3, SLC9B2, SLCO1A2,
SLFN11, SLFN13, SLITRK6, SMAD2, SMAD3, SMAD5, SMAD6, SMAD7, SMAD9, SMAGP, SMARCC2, SMC2, SMC5, SMN1, SMN2, SMPX, SNAI2, SNAPC1, SNCA, SNX10, SNX6, SOCS1, SOCS3, SORBS2, SORBS3,
SORCS3, SORL1, SOWAHA, SOX18, SOX6, SOX7, SOX9, SP100, SP140, SP140L, SPATA6L, SPDEF, SPEM1, SPI1, SPINK5, SPINK8, SPOCK2, SPPL2B, SPRN, SPRY1, SPTSSB, SRC, SREBF1, SRPK2, SSBP4,
SSH3, SSUH2, ST3GAL6, ST6GALNAC5, ST7, ST8SIA2, ST8SIA3, STAMBPL1, STARD13, STARD4, STAT5A, STBD1, STC2, STEAP2, STEAP3, STING1, STMN1, STOM, STPG1, STRA6, SUGCT, SULF2, SULT1C2, SULT1C3, SULT1C4,
SYBU, SYCP2, SYDE1, SYDE2, SYNC, SYNPO2, SYT13, SYT15, SYT15B, SYT17, SYT7, TAB2, TADA2A, TAF1D, TAF4B, TAGLN3, TAP2, TAPBP, TAPBPL, TAS2R41, TBC1D2, TBC1D22B, TBC1D4, TBC1D8B, TBL1XR1,
TCERG1, TCF12, TCF19, TCN2, TDP2, TDRD3, TDRD6, TEAD4, TEK, TENM4, TESMIN, TET3, TEX55, TFAP2B, TFPI2, TGFB1I1, TGFBR2, TGFBRAP1, TGIF2, TGM1, TGS1, THAP1, THBS1, THBS4, THEM4,
THSD1, THSD7A, TIAM1, TIFA, TIMP2, TIRAP, TLE5, TLK1, TLR6, TLX2, TLX3, TM4SF1, TM9SF1, TMA16, TMBIM1, TMC3, TMC6, TMEM100, TMEM109, TMEM117, TMEM119, TMEM126A, TMEM150B, TMEM151A, TMEM151B,
TMEM268, TMEM38A, TMEM44, TMEM45A, TMEM74, TMEM74B, TMEM88, TMEM94, TMIE, TMPRSS11A, TMPRSS7, TMUB1, TNFAIP6, TNFRSF10A, TNFRSF10B, TNFRSF10C, TNFRSF10D, TNFRSF1A, TNFRSF25, TNFRSF8, TNFSF12, TNFSF12-TNFSF13, TNFSF4, TNFSF9, TNNI3,
TNS1, TNS3, TOE1, TOM1L1, TOMM40L, TPCN2, TRAF3IP2, TRAF5, TRIB3, TRIL, TRIM16, TRIM16L, TRIM29, TRIM59, TRIM60, TRIM9, TRIOBP, TRMT2B, TRMU, TRNAU1AP, TRPA1, TRPM4, TRPS1, TSKU, TSPAN6,
TSPAN8, TSPEAR, TSPO, TTC27, TTC39C, TTC7A, TTC9, TUBA3C, TUBA3D, TUBA4A, TUBB1, TUBB6, TUBG1, TUBGCP6, TVP23A, TWF1, TXLNG, TXNDC15, TXNDC8, TXNRD2, TYRO3, TYW3, UBASH3B, UBE2C, UBE2E1,
UBE2G2, UBE2R2, UBE2W, UBXN11, UBXN7, UBXN8, UCP3, UFC1, UGT2A1, UHRF1, ULBP1, ULBP2, ULBP3, UNC13C, UNC13D, UNC5A, UPB1, UROD, USE1, USF2, USH1G, USP16, UTP15, VAPA, VAPB,
VAV3, VCAN, VDR, VEGFA, VEGFB, VEGFC, VIP, VIPR1, VPS35L, VPS50, VSNL1, VWA5A, WDFY4, WDR4, WDR45, WDR64, WDR74, WDR76, WFDC11, WLS, WWC1, XAF1, XBP1, XPNPEP2, XYLT1,
YBX2, YLPM1, YTHDC1, ZBTB4, ZBTB7A, ZBTB7C, ZBTB8A, ZC3HAV1L, ZCCHC3, ZDHHC9, ZEB1, ZEB2, ZFP37, ZFYVE1, ZHX1, ZHX2, ZMYND8, ZNF174, ZNF185, ZNF266, ZNF276, ZNF346, ZNF365, ZNF385A, ZNF395,
ZNF423, ZNF454, ZNF462, ZNF469, ZNF486, ZNF506, ZNF507, ZNF516, ZNF532, ZNF551, ZNF561, ZNF562, ZNF579, ZNF618, ZNF679, ZNF688, ZNF689, ZNF722, ZNF735, ZNF827, ZNF830, ZP3, ZPBP2, ZWINT, ZXDA,
ZXDB

Gene set: PMC3751846-pone.0072967.s003.xls-SK-N-SH down-SYMBOL
Study: PMC3751846
